GO term: glycerophosphoinositol inositolphosphodiesterase activity
Species: Rattus norvegicus
Database: Gene Ontology annotations
Description: Catalysis of the reaction: H2O + 1-(sn-glycero-3-phospho)-1D-myoinositol = 1D-myo-inositol 1-phosphate + glycerol.
Identifier: GO:0047394
Synonyms: 1,2-cyclic-inositol-phosphate phosphodiesterase activity
Parent terms: is a phosphoric diester hydrolase activity
Aspect: molecular function
Evidence codes: ISO sequence orthology

Genes annotated directly (1):
- Gdpd2 (glycerophosphodiester phosphodiesterase domain containing 2): enables, ISO
